Curated Gene Ontology annotations of one organism
Evidence codes: ISS sequence or structural similarity

GTPase activity (molecular function, GO:0003924)
- Q8WQ47 (Tubulin alpha chain): enables, ISS

Organism: Lepidoglyphus destructor
